# Lattice corneal dystrophy type 1

Organism: Homo sapiens
Source: Enrichr library Rare Diseases AutoRIF Gene Lists
Set type: genes associated with a disease
Resource: https://amp.pharm.mssm.edu/geneshot/

Genes (9):
- POLE (DNA polymerase epsilon, catalytic subunit)
- TGFBI (transforming growth factor beta induced)
- SGCD (sarcoglycan delta)
- HTRA1 (HtrA serine peptidase 1)
- TRPM2 (transient receptor potential cation channel subfamily M member 2)
- TGFB1 (transforming growth factor beta 1)
- ACD (ACD shelterin complex subunit and telomerase recruitment factor)
- CHST6 (carbohydrate sulfotransferase 6)
- APOE (apolipoprotein E)
